MYSM1 (Myb like, SWIRM and MPN domains 1)
Homo sapiens, ChEA3, ARCHS4 co-expression library

Content: the 300 genes whose expression follows the factor's most closely across public RNA-seq samples

Co-expressed genes (300):
CRYBG3 SMG1 DDX17 NUFIP2 MDN1 UBR5 SFPQ OGT USP34 PTAR1 BIRC6 HNRNPU UBR4 MACF1 NFAT5 NSD1 ZC3H11A CPSF6 VPS13A NR2C2 TPR U2SURP CCDC14 PRKDC RIF1
WDR26 USP24 RBM26 MED13L RANBP2 JMJD1C BRWD3 SP1 EP300 QSER1 DICER1 SRRM2 SMG1P1 GOLGA8A BPTF AKAP11 ELK4 XPO1 PANK3 CFL1 KMT2C BLTP1 PIK3C2A VPS13C SETD5
RNF169 ZRANB2 FUBP1 UTRN CREBZF STRN CNOT1 PRRC2C BOD1L1 DMXL1 TRIM71 NKTR BCLAF1 SMARCC1 ICE1 AFF1 USP9X KHDC4 GOLGA8B TARBP1 TRIP12 UBN2 PCDHGA10 ZNF207 ARFGEF1
ATM ATP11B WNK1 DDI2 KMT2A SHPRH ROCK1 SF3B1 RBM33 WDFY3 VPS13D PKN2 HAUS6 HUWE1 HEATR1 PSME4 NUP153 PHB1P15 HNRNPA2B1 LRBA TAOK1 MED13 PRR14L PTBP3 ANAPC1
PHC1 ASXL2 BDP1 BLOC1S6 HERC1 MBTD1 SMG1P3 GOLGB1 SERBP1 SCAF8 POGZ AFF4 G3BP1 PDS5A ZBTB37 COPE ECPAS BTAF1 HELZ DNAJC10 SRSF11 UBP1 TAF1 TRRAP PCM1
CHML CD2AP CHCHD2 KMT2D MGA PAXBP1 KANSL1 DNMT3B IREB2 ZBTB44 NF1 SERF2 SFT2D2 ANKRD17 COX8A EIF4B AHCTF1 PCNX1 L1TD1 HNRNPA3 RPAP2 RGPD6 CDK12 EIF3A C2CD5
RBM12B AURKAIP1 ACIN1 FAR1 MON2 FRAS1 EDF1 SPEN YLPM1 PPM1B POLR2L IGHD1-1 IGHD1-14 IGHD1-20 IGHD1-26 IGHD1-7 IGHD1OR15-1A IGHD1OR15-1B IGHD2-21 IGHD4-11 IGHD4-17 IGHD4-23 IGHD4-4 IGHD4OR15-4A IGHD4OR15-4B
IGHD5-12 IGHD5-18 IGHD5-24 IGHD5-5 IGHD5OR15-5A IGHD5OR15-5B IGHD6-13 IGHD6-19 IGHD6-25 IGHD6-6 IGHD7-27 IGHVIII-22-2 TRBD1 TRDD1 TRDD2 TRDD3 NMTRS-TGA3-1 TRIM60P10Y CRIPTO DMTF1 AHSA2P ELOCP4 RBM25 KRTAP5-14P IGHD3OR15-3A
IGHD3OR15-3B IPO7 TSPY21P TOPBP1 USO1 XPO4 ELOCP13 YWHAEP2 GPX4 TSPY16P SLC25A36 MYCBP2 TRPM7 NDUFB11 KIAA1328 JARID2 C13orf42 IGHD2OR15-2A IGHD2OR15-2B ERBIN USP7 CEP192 ASH1L IGF2BP1 GADD45GIP1
SETD2 TASOR2 MTND3P3 GPATCH2L PDE7A NUP205 AP2S1 GABARAP SREK1 DDX6 IPO5 TCERG1 ELOCP9 NIPBL ABHD12B NCOA2 ASCC3 CDY8P FNBP4 DDX42 LRRK1 ZNF638 LARP1 LNPEP NIN
UQCR11 HECTD1 EPS15 AASS PAPOLA TBCB ELOB NDUFA11 UHRF2 KDM3B DDX3X USP48 HHLA1 ARID1B SRSF10 LMAN2 MTND3P20 MYDGF INO80D ACACA LARS1 MED14 TCF20 MRPL41 TERF1
LPP SLK LRPPRC SYNCRIP DHX15 ATG2B RPS6KA3 ZNF518A PRP4K HERC2 RBM39 BRWD1 ALMS1 SETX ATP9B ATXN3 PUS7L KDM7A UBR3 MAP3K1 TJP1 PRDX5 OAZ1 UBL5 SMCHD1
